microRNA set: GO0007049 cell cycle
Species: Homo sapiens
Database: miEAA, miRWalk GO mature

microRNAs (195):
hsa-miR-516a-5p, hsa-miR-766-3p, hsa-miR-181a-5p, hsa-miR-15b-5p, hsa-miR-130b-3p, hsa-miR-221-3p, hsa-miR-361-5p, hsa-miR-125b-2-3p, hsa-miR-877-5p, hsa-miR-365a-3p, hsa-miR-188-5p, hsa-miR-652-3p, hsa-miR-1914-5p, hsa-let-7c-5p, hsa-miR-320b, hsa-miR-10a-5p, hsa-miR-205-5p, hsa-miR-34a-5p, hsa-miR-134-5p, hsa-miR-130b-5p, hsa-miR-760, hsa-miR-19b-3p, hsa-miR-744-5p, hsa-miR-26a-5p, hsa-miR-622,
hsa-miR-1-3p, hsa-miR-503-5p, hsa-miR-195-5p, hsa-miR-210-3p, hsa-miR-1301-3p, hsa-miR-218-5p, hsa-miR-31-5p, hsa-miR-193a-3p, hsa-miR-196b-5p, hsa-miR-625-5p, hsa-miR-595, hsa-miR-125a-3p, hsa-miR-155-5p, hsa-miR-103a-3p, hsa-miR-30d-5p, hsa-miR-29c-5p, hsa-miR-301a-3p, hsa-miR-30c-2-3p, hsa-miR-194-5p, hsa-miR-429, hsa-miR-198, hsa-miR-132-3p, hsa-miR-30a-3p, hsa-miR-935, hsa-miR-197-3p,
hsa-miR-330-3p, hsa-miR-17-3p, hsa-miR-339-5p, hsa-miR-92b-3p, hsa-miR-455-3p, hsa-miR-93-3p, hsa-miR-1296-5p, hsa-miR-346, hsa-miR-3615, hsa-miR-30e-5p, hsa-miR-28-5p, hsa-miR-370-3p, hsa-let-7f-5p, hsa-miR-30c-5p, hsa-miR-151a-3p, hsa-miR-92a-3p, hsa-miR-192-5p, hsa-miR-93-5p, hsa-miR-29a-3p, hsa-miR-374b-5p, hsa-miR-335-5p, hsa-miR-196a-5p, hsa-miR-92a-1-5p, hsa-miR-423-5p, hsa-miR-101-3p,
hsa-miR-450a-5p, hsa-let-7b-5p, hsa-miR-16-5p, hsa-miR-143-3p, hsa-miR-483-3p, hsa-miR-483-5p, hsa-miR-200b-3p, hsa-miR-140-5p, hsa-miR-501-3p, hsa-miR-423-3p, hsa-miR-106a-5p, hsa-miR-222-3p, hsa-miR-550a-3p, hsa-miR-598-3p, hsa-miR-22-3p, hsa-let-7d-5p, hsa-miR-186-5p, hsa-miR-224-5p, hsa-miR-19a-3p, hsa-miR-9-5p, hsa-miR-23a-3p, hsa-miR-1180-3p, hsa-miR-324-3p, hsa-miR-216b-5p, hsa-miR-100-5p,
hsa-miR-26b-5p, hsa-miR-342-3p, hsa-miR-146a-5p, hsa-miR-500a-5p, hsa-miR-421, hsa-miR-122-5p, hsa-miR-328-3p, hsa-miR-29c-3p, hsa-miR-504-5p, hsa-miR-363-3p, hsa-miR-141-3p, hsa-miR-769-5p, hsa-miR-671-5p, hsa-miR-505-5p, hsa-miR-324-5p, hsa-miR-296-3p, hsa-miR-378a-3p, hsa-miR-615-3p, hsa-miR-181d-5p, hsa-miR-27b-3p, hsa-miR-20a-5p, hsa-miR-7-5p, hsa-miR-96-5p, hsa-miR-940, hsa-miR-182-5p,
hsa-miR-1226-3p, hsa-miR-302d-3p, hsa-miR-1292-5p, hsa-miR-191-5p, hsa-miR-1229-3p, hsa-miR-32-5p, hsa-miR-214-3p, hsa-miR-17-5p, hsa-miR-99b-5p, hsa-miR-99a-5p, hsa-miR-145-5p, hsa-miR-106b-3p, hsa-miR-18a-3p, hsa-miR-374a-5p, hsa-miR-183-5p, hsa-miR-373-3p, hsa-miR-29b-3p, hsa-miR-21-5p, hsa-miR-125b-5p, hsa-miR-125a-5p, hsa-miR-128-3p, hsa-miR-25-3p, hsa-miR-378a-5p, hsa-miR-133b, hsa-miR-320a-3p,
hsa-miR-941, hsa-miR-15a-5p, hsa-miR-3065-3p, hsa-miR-30a-5p, hsa-miR-7-1-3p, hsa-miR-628-3p, hsa-miR-424-5p, hsa-miR-24-3p, hsa-miR-18b-5p, hsa-miR-18a-5p, hsa-miR-99b-3p, hsa-let-7e-3p, hsa-miR-215-5p, hsa-miR-331-3p, hsa-let-7e-5p, hsa-miR-149-5p, hsa-miR-124-3p, hsa-miR-212-3p, hsa-let-7a-5p, hsa-miR-877-3p, hsa-miR-138-5p, hsa-miR-10b-5p, hsa-miR-140-3p, hsa-miR-199a-3p, hsa-miR-23b-3p,
hsa-miR-302b-3p, hsa-miR-340-5p, hsa-miR-148b-3p, hsa-miR-662, hsa-miR-375-3p, hsa-miR-200a-3p, hsa-miR-590-3p, hsa-miR-193b-3p, hsa-miR-181b-5p, hsa-miR-206, hsa-miR-33a-5p, hsa-miR-98-5p, hsa-miR-200c-3p, hsa-miR-484, hsa-miR-150-5p, hsa-let-7i-5p, hsa-miR-505-3p, hsa-miR-337-3p, hsa-miR-204-5p, hsa-miR-106b-5p
